Gene set: MP_ABNORMAL_NEURON_PROLIFERATION
Species: Mus musculus
Database: MSigDB 2026.2.Mm, Mammalian Phenotype Ontology
Description: any anomaly in the ability of a neuron to undergo rapid expansion by cell division
Exact source: MP:0009967

Members (96):
Ncam2 Cdk5rap2 Cep135 Gdpd5 Prpf40b Gdpd2 H2-Ab1 Fmr1 Llgl1 Cnr1 Dmrta2 Mcph1 Trp53bp2 Prlr Cdkn1a Slc18a1 Tamalin Tuba1a Btg1 Rbfox3 Rora Kdm2b Gpr37l1 Tert Ferd3l
Rbl1 Pax6 Magoh Nr2e1 Eml1 Lmnb1 Wdfy3 Myt1l Cux2 Ranbp1 Cend1 Ncor2 Kdm2a Ascl1 Gnb1 Plxnb2 Chd7 Trim71 Foxg1 Prkab1 Smarca1 Cdon Hprt1 Prnp Ptma
Dagla Upf3b Gap43 Lhx5 Kif20b Tdo2 Daglb Phox2b Neurog2 Dgcr8 Psen1 Gfra3 Sox11 Neil3 Zfp423 Rnf19a Foxc1 Hecw2 Mir34a Trpv1 Katnb1 Lmnb2 Katna1 Sp9 Copb2
Bloc1s2 Skor2 Bbs1 Zbtb18 Arid1b Nos3 Cyren Slc6a8 Nap1l1 Hltf Tnfrsf1a Rag1 Tubb2b Pura Kif26a Cntf Id2 Chmp1a Crmp1 Hspa5 Sf3b4
